Organism: Homo sapiens
Source: Enrichr library Enrichr Users Contributed Lists 2020
Set type: gene lists contributed by users
Resource: https://maayanlab.cloud/Enrichr

Genes (327):
ADNP AHR AIRE ALX1 AR ARID5B ARNT ARNT2 ATF2 ATF4 ATF5 ATF6 BACH2 BHLHE40 BORCS8-MEF2B BPTF CDC5L CDX1 CDX2 CDX4 CEBPA CEBPB CLOCK CREB1 CREB3
CRX CTCF CUX2 DBP DDIT3 DMAP1 E2F1 E2F2 E2F3 E2F4 E2F5 EBF1 EGR1 EGR2 EGR3 EHF ELF1 ELF2 ELF4 ELK1 ELK4 EN1 EN2 EOMES EP300
ESR1 ESRRA ETS1 ETS2 EWSR1 FEV FLI1 FOS FOSB FOSL1 FOSL2 FOXA2 FOXC1 FOXC2 FOXD1 FOXD2 FOXD3 FOXF2 FOXI1 FOXJ1 FOXJ2 FOXL1 FOXN1 FOXO1 FOXO3
FOXO4 FOXP3 FOXQ1 GABPA GABPB1 GATA1 GATA2 GATA3 GATA6 GFI1 GFI1B GLI1 GLI2 GLI3 GTF2A1 GTF2A2 GTF2I GZF1 HAND1 HAND2 HBP1 HES1 HES6 HEY1 HEY2
HEYL HIC1 HIF1A HLF HMGA1 HMGA2 HMGB2 HMGB3 HMX1 HNF1A HNF4A HOXA4 HOXA5 HOXA6 HOXA7 HOXA9 HOXB5 HOXB6 HOXB7 HOXD4 HSF1 HSF2 ID1 IKZF1 IKZF2
IRF1 IRF2 IRF7 IRX4 IRX5 JUN JUNB JUND KLF12 KLF4 LEF1 LHX3 LHX4 LMO2 MAFB MAX MAZ MECOM MEF2A MEF2B MEF2C MEF2D MEIS1 MITF MLXIPL
MNT MSX1 MSX2 MTF1 MXD3 MXD4 MXI1 MYB MYBL2 MYF5 MYF6 MYOD1 MYOG MZF1 NANOG NANOGP1 NANOGP8 NCOR1 NCOR2 NFATC1 NFATC2 NFATC3 NFE2 NFE2L1 NFE2L2
NFIL3 NFIX NFKB1 NFYA NFYB NFYC NHLH1 NHLH2 NKX2-1 NKX2-2 NKX2-3 NKX2-4 NKX2-5 NKX3-1 NKX3-2 NKX6-1 NKX6-2 NPAS2 NR1H2 NR1H4 NR2F1 NR2F2 NR3C1 NR5A1 NR5A2
NR6A1 NRF1 OLIG1 OLIG2 ONECUT1 ONECUT2 PATZ1 PAX2 PAX3 PAX4 PAX5 PAX6 PAX7 PAX8 PBX1 PDX1 PITX1 PITX2 PITX3 POU1F1 POU2F1 POU2F2 POU2F3 POU3F1 POU3F2
POU3F3 POU3F4 POU5F1 POU5F1B POU6F1 PPARA PPARG PRDM1 PRRX1 PRRX2 RBPJ REL RELA REST RFX1 RFX2 RFX3 RFX4 RFX5 RFXANK RFXAP RORA RREB1 RUNX1 RUNX2
RUNX3 RXRA RXRB RXRG SIX2 SIX5 SMAD1 SMAD2 SMAD3 SMAD4 SMAD5 SMAD6 SMAD7 SMAD9 SMARCA1 SMARCA5 SMARCC2 SNAI1 SNAI2 SNAI3 SOX10 SOX17 SOX2 SOX5 SOX8
SOX9 SP1 SPIB SPZ1 SREBF1 SREBF2 SRF SRY SSRP1 STAT1 STAT2 STAT3 STAT4 STAT5A STAT5B STAT6 TAL1 TBP TBX4 TBX5 TCF12 TCF3 TCF4 TCF7 TCF7L1
TCF7L2 TEAD1 TEAD2 TEAD3 TEAD4 TFDP1 TFDP3 TGIF1 TLX1 TLX2 TLX3 UBTF USF1 VDR VSX1 VSX2 XBP1 YY1 ZBTB16 ZBTB6 ZEB1 ZHX1 ZHX2 ZHX3 ZIC1
ZIC2 ZIC3

Gene list: some tfs from ISMARA outputs
